Set: ERBB2
Organism: Homo sapiens
Source: Harmonizome dataset PhosphoSitePlus Substrates of Kinases
Set type: kinase
Association: substrate-kinase associations from low-throughput or high-throughput phosphoproteomics data
Measurement: association by data aggregation
erb-b2 receptor tyrosine kinase 2. This gene encodes a member of the epidermal growth factor (EGF) receptor family of receptor tyrosine kinases. This protein has no ligand binding domain of its own and therefore cannot bind growth factors. However, it does bind tightly to other ligand-bound EGF receptor family members to form a heterodimer, stabilizing ligand binding and enhancing kinase-mediated activation of downstream signalling pathways, such as those involving mitogen-activated protein kinase and phosphatidylinositol-3 kinase. Allelic variations at amino acid positions 654 and 655 of isoform a (positions 624 and 625 of isoform b) have been reported, with the most common allele, Ile654/Ile655, shown here. Amplification and/or overexpression of this gene has been reported in numerous cancers, including breast and ovarian tumors. Alternative splicing results in several additional transcript variants, some encoding different isoforms and others that have not been fully characterized. [provided by RefSeq, Jul 2008] (NCBI Entrez Gene Database, 2064)
Link: http://www.ncbi.nlm.nih.gov/gene/2064

Genes (6):
BBC3 CDK1 CTNNB1 DOCK7 ERBB2 PLXNB1
